Organism: Homo sapiens
Source: Harmonizome dataset Allen Brain Atlas Prenatal Human Brain Tissue Gene Expression Profiles
Set type: tissue
Association: gene-tissue associations by differential expression of gene across tissues
Measurement: gene expression by microarray

High expression (524):
WDR7, CDPF1, FBXL8, RAET1K, IRAK2, NDUFS5P7, COX8C, PYDC1, ENPP7, C18ORF21, CHRNG, SDCCAG8, UFC1, CD1A, UQCRHP2, APOBEC3H, ZBED11, TATDN2, GRK4, TEN1, OR4A15, POLR3A, YPEL1, MTMR8, ADAR,
IGBP1, SMR3B, ZFAND1, TSTD1, NOPCHAP1, DANCR, RHNO1, TRIM64B, SMG1P5, NDUFS5P2, FAAP20, BRK1, ICOS, HTR3A, LEMD3, LINC01548, LOC493754, SLC39A10, SCRT1, SLC25A42, PTRHD1, PTGFR, WDR44, RPL23AP7, TNFSF8,
DNAH1, TBC1D26, VSIG2, HIKESHI, CD27-AS1, LOC780529, SVEP1, LCN9, RPL23AP53, KLF6, FST, MYRFL, ADGRF2P, MMP12, IZUMO1R, GPAM, TACR2, ERCC6L2-AS1, CBFA2T3, TEX55, LBX2, TIPRL, RAD9B, UCHL3, IFI44L,
KPNA5, RNPC3, OR4D5, PLXND1, ACADL, BBLN, RRN3P2, TBC1D29P, MRGPRE, SLFN12L, SPACA3, OR4D11, TATDN1, GAST, FOXD2-AS1, CCL13, SNORD81, LOC646050, CRCT1, IQCF6, SYNJ2BP, TMA7, VTI1B, URAD, MZF1,
SMCO3, TAF1D, LOC645752, RNF181, BAIAP2L1, SPTBN2, ISCA1, IL36A, GFM1, OR5I1, CCDC85C, MEPE, MST1L, RPS17, CCNB1IP1, KLRB1, MUC16, EXOSC1, KRT17, NPVF, BRI3, LOC647030, TPGS1, ATXN1L, UTF1,
CSH2, CRYBB2P1, TNFRSF25, TRAF3, WHR1B, DNAAF11, GLB1L3, NME1, WASHC3, YBX1, TOMM5, PDCD5, BLOC1S1, UTP23, TENM1, CYP4F12, ETV2, DDT, SPATA31J1, DYM, XCL2, BCORP1, LOC100132658, PTGIS, GP1BB,
FTCD, BRICD5, ATP5ME, RPL36AL, PIEZO1, CHRNB1, NR3C2, C20orf204, TIMM17B, ZNF765, FBXL6, CCDC9B, TOMM6, C14orf132, NSA2, CCL25, FAU, ITGB1BP1, PSD4, HDAC5, GPR160, CYP4F2, AHSP, LOC728637, SPRY3,
STOML3, REX1BD, KIR3DL1, OCIAD2, CFHR3, B4GALNT4, GAS5, RIPK4, LOC284009, CCK, FAM151B, IFT20, KLHL10, CACNA1S, C18orf32, SMG1P2, TMEM250, NDUFS5, TASL, TAF10, DDN, ZFAS1, PDZK1IP1, VWA5B2, OR2AG1,
MAGEB16, CROCCP2, CCNH, HYOU1, RLN3, CAPZA3, TMC1, ARMC10P1, THOC7, PFDN5, LINC01191, PFKFB1, NNT, COL10A1, LCE2C, ME2, MAX, GARIN1B, SLC38A11, TDRD10, CIROZ, IFNLR1, KDF1, BIK, BCL2L10,
CDC26, GRIP2, COX6A1, LILRA6, RTP2, ZNF436-AS1, FIS1, ARMC10, WFDC11, NDUFS4, SMIM8, TMEM125, LEFTY2, CCSAP, TTTY13, ADCY5, ALKAL2, HTR3C, APOBR, ATP5F1C, TRIM64EP, PAM16, WFIKKN1, GIP, ZBTB7A,
SEC61G, CRYBB2, DNASE2B, LRP3, DSPP, PSMA2, TMEM119, PAQR6, ZYG11A, DCBLD1, MRPL36, ATP5PDP3, RPL39L, SNTN, MED21, KHDC3L, SLC67A1-AS, OR10K2, C12orf57, MZT2B, HPSE2, KCNA2, KCNU1, CFH, RSPH10B,
RPS18, LOC100132304, HGC6.3, EEF1B2, DLX3, TRAK1, ANKRD50, DDHD1, DCAKD, TYSND1, OTC, SPRR1B, TGFA, CETN4P, SNX29, LOC646719, LOC100131510, LSM3, STK31, NDUFAF2, ZNF254, FAM89B, GDNF, CBX6, ARG2,
TNFRSF10A, PLA2G4D, LINC01011, LTAP1, UQCRB, TTC39C, ZNF731P, PFDN4, TNS3, TMEM71, RAC3, NACA, ZNF812P, SERPINC1, EPB42, NUCB2, PAGE4, SERF1B, DEUP1, NCR2, CROCCP3, OR10J5, LRRC31, BMS1P4, DEFA3,
SEM1, SLC27A5, CIBAR1P2, XKR9, ALDH18A1, BEST1, KLHL11, RPS26P11, MCEMP1, NSUN3, NXPH4, FAM180A, GTF3A, BTBD18, BATF3, NACA2, GUF1, DHH, PRDX3, MRPS33, PPA1, F13A1, GFER, KRTAP10-10, SNAI3-AS1,
LRRC28, OR51I2, POLE, STK35, TSLIG1, MPHOSPH6, RAET1E, SSBP4, ZFTA, OMD, ZNF695, EBF4, TAF5, OR2H2, TOMM7, LOC100129484, CAPN10, KCNJ1, CHCHD1, NKX2-5, C11orf71, TACSTD2, TMEM167A, RPSAP52, SCGN,
PABPC4, HAUS2, FBXO40, ZNF829, PTPN11, GDF2, NPHS2, CACNG5, TRIM71, CST6, MAP1LC3C, IDO1, ST8SIA5, WIF1, NACA4P, FAM177B, CD28, PRR21, LOC642852, PRRC2B, LYPLA1, SYT14, KLHL18, ATP5MF, ZNF644,
NPB, SHANK3, NFKBID, CLIC6, ARL6, PMS2P4, SNTG2, HLA-F-AS1, MAPK8, MISO1, OR1C1, LOC342541, C12orf75, AKAP14, PANX2, EYA1, RBAKDN, VPS29, GFM2, MASP2, RPL36, CHMP3, SLIRP, CRISP2, NUDT2,
PWAR5, POLR2F, TMEM86B, RBX1, GUCA2B, HEBP2, CD163L1, EIF3LP3, MAP3K9, COMMD6, KCNK15, ZNF195, LOC100128416, CXorf58, ARL9, COA8, CCL8, MYO1H, PLGLB1, RPL23, ATP5F1EP2, BTF3L4, XCL1, SLC25A16, SLC9A3,
DSTNP3, UQCRH, BCAM, NLRC5, LOC729173, CP, COX6B1, CYP3A4, NFU1, LIPT1, LOC100128398, LOC441666, CCNC, EIF5AL1, ITGA5, SLC39A2, LARGE2, NDUFB5, BCL2, CARNS1, MAP3K10, PAX5, KRTAP2-1, DCTN6, ZNF157,
SERPINF2, VPS37A, S100Z, OR5L2, C11orf21, AKR1C4, SLC4A5, RMDN2, CALML5, PRSS8, HBB, FTL, RPS21, CFAP95, ITGA8, DCAF12, RPL26L1, TSSK3, RERGL, STEAP4, RPP21, CDX4, LPAR1, PADI4, LINC00261,
PRKDC, TAS2R31, IAH1, ZNF726, SSU72L6, GLTPD2, IL17A, RAI1, SS18L2, CARD18, C3orf36, FAM204A, NLRP1, EPHX4, AP4S1, PTH2, ZNF449, ATP5MC1, MSLNL, SIRT6, HBM, MTIF3, LARS1, SNHG29

Low expression (481):
TMEM41B, WASF2, MCCC2, QTRT2, BCAR3, UBE4A, CUTC, ITPR3, STC2, CSTF2T, TCTN3, ZNF69, NRP1, NCSTN, LUZP1, FKBP15, DEF6, MYO10, DDX19A, BBS4, CARMIL1, AEBP2, BBS2, CTSF, SLC41A1,
ELMOD2, SSR4P1, TOB2, ARHGAP5-AS1, PLEKHG1, TK2, CFAP69, FAM86C2P, HIBADH, ARSL, GAPVD1, CDC6, SRSF6, IQCC, APP, AK4, C1DP3, ZNF563, VEGFA, ATG4C, SALL2, DHX16, CDKAL1, PEX14, RRP8,
TM9SF4, NEMP2, FOXP1, GPX3, SPOUT1, PIGT, FBP1, SLC31A1, SETD5, CDH6, SLC44A2, FLII, ZNF827, CMTR1, AQP5, VANGL1, KRABD2, LAMP1, STAT3, SDF4, TBC1D23, KLHL27, MRPS9, SGSH, PHTF2,
CLCN3, TXNRD3, PEX11A, SCAMP2, PIR, INCENP, JAM3, HSD3B7, COPG1, SPECC1L, ZBTB3, CEP83-DT, DAXX, CLTCL1, ZNF383, PRKAB1, CAD, PODNL1, FAM234A, ASB7, ARSK, RAB3GAP2, SLC22A5, EHD4, DNAJC10,
MTAP, ZNF717, LIPA, SLC35F5, ITGA7, MYO5C, MAGT1, ZIK1, YTHDF1, TNFAIP3, FKTN, ERLIN2, COG1, AHCYL1, TFIP11, PDIA4, OTULIN, SLC35F6, NAT10, TARDBP, C14orf119, DAG1, RAB11B, TMEM231, GGCX,
TPP1, RDH11, EPHB1, ZXDB, DUSP14, TRAF3IP3, CHD4, PARN, DHRS1, STAT2, CRISPLD2, ERMP1, TMEM109, SLC12A2, TRAF1, CLIP3, C2orf92, PIAS3, EFCAB11, SLC9D1, MKRN3, USP4, ADAMTS6, NRG1, GANAB,
ATXN2, LY6S-AS1, PWP2, PAMR1, PLCD1, C22orf23, ATP8B2, CD247, ZBTB39, BCAS1, ZC3H18, CCDC102B, RNF185, TTC4, CD81, ARFGAP2, RNF217, EMC1, AKAP8L, RPN1, GNS, CTSB, BBX, DNAJB1, KDM4D,
DISP1, FAF2, LIPG, NMNAT1, MSTO1, FBXW10B, TBC1D9B, ZBTB40, SUSD6, TXNDC11, ARFIP1, SFTA1P, JAK1, PLIN2, CDIN1, CCDC47, TBCCD1, GLT8D1, UBIAD1, THAP6, GTF2I, SREBF1, RPA1, ASXL2, RABGEF1,
NOVA1, MORC4, LOC283588, PGRMC2, PARS2, C8orf44, ACIN1, RIOK1, LRRC23, SIRT3, ZNF875, TMEM184C, MUL1, GLB1L, SORCS2, TTC7A, IFT88, RNLS, DNAJB5, ASTN1, DDX27, ZC3H14, PDHB, SMPD1, GP9,
ZSCAN29, RHBDD1, MFAP3, CLMB, CHST12, CLDN12, LOC440434, EPB41, COCH, VDAC2, ABHD11, GNA14, POLA2, MGC16142, PSMD2, C11orf68, KRI1, MTNAP1, CTBP1-DT, TMEM115, TRAPPC12, GNA13, CLCA1, DOLK, NUDT13,
FAM199X, METRNL, SLC25A19, CHD6, AATF, DXO, HOMEZ, FBXO48, TOR1AIP1, CTCF, HOXB9, KIF7, CHKA, RBM47, PCSK6, TMEM260, GABPA, ARHGAP6, TCTN2, TUBA4B, CHEK2P2, CLCN2, SENP5, VWA1, TM9SF1,
LOC400756, SLC7A5, ZNF205-AS1, WDR73, BTD, OSBPL2, KIF13A, SLC27A1, SMG9, RPTOR, RAB8A, GGT6, PGM3, ADAMTS19, DEPDC4, CANT1, NUP85, BICD1, SNRNP200, TAP1, TELO2, PAFAH1B1, STT3A, EFNA5, PNKP,
DIDO1, CGA, AMDHD2, VPS39, GLI2, ARCN1, KIAA1671, LONP2, PLAU, POLD3, MASP1, FBH1, HNRNPUL2, KLHDC4, TPST2, SIX4, ALDH4A1, GYS1, LINC00886, AUH, KCTD11, TMBIM6, GTF3C1, LOC253842, FAF1,
IPO11, UBTD1, SEPTIN14, FAABTP, TMEM161A, EXOC6B, MRM2, MED9, CLEC18B, PCDHB17P, ZNF663P, C1QTNF12, PPARG, PUM1, VPS35, THRAP3, IDE, QRICH1, NOTCH3, SELENOF, SMURF1, UBQLNL, ACP2, ZNF629, AMACR,
BORCS5, TYW1, PMS2P9, GSTZ1, ARHGEF17, KLF9, LINC01465, CIMIP2A, NPC2, ETS2, CDH8, CCDC136, DPAGT1, UBXN2A, RPGR, CXCL6, ZNF438, ATPAF2, LOC100049716, PDIA3, GOLGA1, ZNF442, TGDS, STN1, ZNF763,
ST6GALNAC4, CYBC1, HGSNAT, UBR1, COL6A1, CEACAM22P, P4HB, SEMA4B, RETSAT, ZNF346, LRRC55, CREBBP, EPHX2, KAT5, SLCO1B1, RASD1, DOCK6, USF1, TMEM41A, CPLANE1, DGCR2, SRPRA, AHDC1, ZNF804A, SETDB1,
TNIP2, PIGG, EID3, FNIP1, NUDT9, ATP6V0A4, NPHP1, SULF1, SLC39A11, KAT6A, CGN, OS9, RNF19A, PKM, NFE2L1, LOC100268168, MOB3C, TBC1D22A, RRAGC, DRC3, CEACAM4, GPN2, KAT14, LOC100133091, AARS1,
ASTN2, POLI, CLDND1, SRRD, GCN1, DCTN1, CTSA, PRICKLE1, TRIL, GEMIN5, EPCIP-AS1, TLE4, COMT, LOC283861, CTH, KTN1-AS1, HEXIM1, IFT56, CAMKMT, MFSD8, ELOA, GPR143, ANKHD1, KATNAL2, CHMP4B,
PPT1, ATP1B2, LRRC43, PDE1C, CHD8, ARAP1, SMYD3, NFIA, SF3A1, CTAGE6, POU2AF1, TMEM201, MAEA, NOL9, TRIM61, NDRG3, TRIM5, EIF5A, PRXL2A, FUBP3, GLUD1, ZFP30, PBXIP1, NMT1, RSAD2,
AGFG1, UBE4B, CDH23, AP3S2, ALG1, ZNF614

Gene list: MZ in rostral perirhinal cortex
